TCL6 (T cell leukemia/lymphoma 6)
Homo sapiens, LncTarD

Positively regulated targets (1):
- PTEN (phosphatase and tensin homolog): Pre-eclampsia, cell proliferation(-);cell cycle(-); Retinoblastoma, ceRNA(miR-21), cell proliferation(+);apoptosis process(-); PMID 31173275, 31680766

Negatively regulated targets (2):
- EGFR (epidermal growth factor receptor): Threatened abortion, EGFR signaling pathway(-); PMID 30468451
- CDK2 (cyclin dependent kinase 2): Pre-eclampsia, cell proliferation(-);cell cycle(-); PMID 31173275
